# box C/D methylation guide snoRNP complex

Organism: Sus scrofa
Source: Gene Ontology annotations
Aspect: cellular component
Evidence codes: IBA biological aspect of ancestor; IEA electronic annotation

A ribonucleoprotein complex containing a box C/D type RNA that is capable of ribose-2'-O-methylation of target RNAs. Box C/D type RNAs are widespread in eukaryotes and in Archaea, suggesting that an RNA-based guide mechanism for directing specific RNA 2'-O-ribose methylations was present in the common ancestor of Archaea and Eukarya.

Genes annotated directly (7):
- FBLL1 (fibrillarin like rRNA 2'-O-methyltransferase 1): part of, IBA; IEA
- FBL (fibrillarin): part of, IBA; IEA
- NOP56 (NOP56 ribonucleoprotein): part of, IEA; IBA
- SNU13 (small nuclear ribonucleoprotein 13): part of, IEA
- RRP9 (ribosomal RNA processing 9, U3 small nucleolar RNA binding protein): part of, IEA
- NOP58 (NOP58 ribonucleoprotein): part of, IEA
- A0A287AJR4: part of, IBA; IEA

Identifier: GO:0031428
Synonyms: box C/D snoRNP ribose 2'-O methylase complex
Parent terms: is a box C/D RNP complex
